Organism: Homo sapiens
Source: miEAA, NPInter mature

microRNAs (1):
- hsa-miR-183-3p

microRNA set: IZUMO2
